Organism: Homo sapiens
Source: Probes & Drugs

Targets (9):
- ADRA1A (adrenoceptor alpha 1A): biochemical pActivity 7.14
- ADRA1B (adrenoceptor alpha 1B): biochemical pActivity 7.51
- DRD1 (dopamine receptor D1): partial agonist; biochemical pActivity 7.28
- DRD2 (dopamine receptor D2): partial agonist; biochemical pActivity 8.44; cellular pActivity 7.5
- DRD4 (dopamine receptor D4): biochemical pActivity 6.97
- HTR1A (5-hydroxytryptamine receptor 1A): biochemical pActivity 5.83
- HTR2A (5-hydroxytryptamine receptor 2A): antagonist; biochemical pActivity 9.27; cellular pActivity 8.71; drug target
- HTR2C (5-hydroxytryptamine receptor 2C): cellular pActivity 6.76
- SLC6A4 (solute carrier family 6 member 4): inhibitor; biochemical pActivity 7.21; drug target

Compound: lumateperone
